exodeoxyribonuclease V complex
Pseudomonas aeruginosa PAO1, Gene Ontology annotations

An enzyme complex that catalyzes exonucleolytic cleavage (in the presence of ATP) in either 5' to 3' or 3' to 5' direction to yield 5'-phosphooligonucleotides. Exodeoxyribonuclease V shows a preference for double-stranded DNA and possesses DNA-dependent ATPase activity. It acts endonucleolytically on single-stranded circular DNA.

Identifier: GO:0009338
Parent terms: is a intracellular protein-containing complex; is a catalytic complex
Aspect: cellular component
Evidence codes: IBA biological aspect of ancestor; IEA electronic annotation

Genes annotated directly (3):
- recB (exodeoxyribonuclease V subunit beta): part of, IBA
- recC (exodeoxyribonuclease V subunit gamma): part of, IEA
- recD (exodeoxyribonuclease V subunit alpha): part of, IEA; IBA
